Disease: autosomal dominant intellectual developmental disorder 21
Species: Rattus norvegicus
Database: Rat Genome Database disease ontology annotations
Description: An autosomal dominant intellectual developmental disorder that has material basis in an autosomal dominant mutation of the CTCF gene on chromosome 16q22.1.
Identifier: DOID:0070051
Synonyms: autosomal dominant mental retardation 21; autosomal dominant non-syndromic intellectual disability 21; CTCF-RELATED CONDITION; CTCF-RELATED DISORDER; CTCF-RELATED NEURODEVELOPMENTAL DISORDER; INTELLECTUAL DISABILITY-FEEDING DIFFICULTIES-DEVELOPMENTAL DELAY-MICROCEPHALY SYNDROME
Parent terms: is a autosomal dominant intellectual developmental disorder
Evidence codes: ISO sequence orthology

Genes annotated directly (1):
- Ctcf (CCCTC-binding factor): ISO from OMIM; ISO from ClinVar PMID:25741868
